Gene set: OCI-MY5
Species: Homo sapiens
Database: Enrichr library DepMap CRISPR GeneDependency CellLines 2023
Set type: genes whose CRISPR knockout reduces the fitness of a cancer cell line
Resource: https://depmap.org/

Genes (457):
XTBD1, KIF14, UQCRQ, PALB2, ZRANB2, PI4KB, ACD, PLCB3, XYLT2, KRTAP10-9, NIPBL, ZFR, ZFC3H1, EIF3L, AURKAIP1, DCAKD, SLC25A5, NME2, NAA30, KRTAP10-3, UBR5, PPL, CIAO2A, SCYL1, ATIC,
RCOR1, CRIP2, GPIHBP1, PTPRU, TACC3, TMCO4, RARS2, COQ2, RHBDF1, PSMG1, OR8A1, PRPF39, ZNF217, RELA, SGCA, REX1BD, ITM2B, NXT1, SLC3A2, H1-10, MRPL48, COX5B, MRPL58, DAGLA, FBLIM1,
SLC4A5, PIAS1, CABP4, GMNN, SRSF4, ISCA1, RCE1, COX6B1, FDX1, RCC1L, PSTK, SLC31A1, SINHCAF, OR4K1, ATP1B3, DPY30, TECR, STEEP1, AIFM2, SLX9, MYSM1, BCS1L, HJV, TAF13, OR2T2,
MED10, BRD2, SDHAF1, LUC7L2, TRNAU1AP, GART, HNRNPA1, OTUD5, SMAD4, KRTAP10-8, DEFB126, TEN1, PTP4A2, ABHD15, DNLZ, COQ10B, SLC6A7, PRAMEF18, RTN4IP1, EPC1, PARL, USP18, RUNX2, REEP6, MANSC1,
FOSL1, OR4D9, GRINA, SEPTIN8, ADAM11, FOXO3, PDZK1IP1, SERF2, TAFAZZIN, WDR45, MAF1, KRTAP10-11, BRCA2, YPEL3, NFRKB, PSME2, RNF40, ZNF281, COA3, SPAG5, FIGNL1, SLC2A1, TBC1D28, CCNT1, DHODH,
RAD51B, MRPL17, NAMPT, CARD19, MRPL2, HEMK2, FPGS, FOXK1, STIP1, WARS2, KRTAP4-3, NGLY1, INTS10, TRAF2, SLC29A2, TRMT1L, BRMS1, NAPRT, ZC3H13, VTI1B, ADSS2, BMPR1B, MAPKAPK5, SEC62, DROSHA,
NUDT14, BARD1, CHRNG, FARS2, PC, RBM15, TMEM80, PLEKHM1, HNRNPR, RHOA, ZC3H3, PDCD6IP, TAF6L, COX11, DACH1, IRF2, HSF1, CCND2, SLC25A26, DPM3, MEMO1, ERAL1, SLC7A1, MIOS, C17orf58,
NUP188, VOPP1, EPN3, YWHAG, FRG2C, LIPT1, PPA2, PDE7A, POT1, EP300, CDK6, RFWD3, COG4, DDX28, RNF212B, RBM18, ZSCAN18, SEPHS2, HUS1, RFK, RPL41, TWF1, FBXL6, COA5, MAF,
OR4C46, CYC1, MT1F, MAPK6, ARID1A, TLE3, NSUN4, NFIA, H1-4, UMPS, BAP1, MRPS15, RAB6A, SLC25A22, NUP35, OR4D1, METTL17, HPD, ATF7IP, SH3PXD2A, PCNX3, RHPN1, NFE2L3, TERF2IP, DLST,
TRIM61, EMC4, KIAA1143, MRPL3, SETDB1, LIAS, ZMYND8, DUXA, PHC1, HAPLN2, BLTP2, FURIN, EFR3A, RBSN, DUSP22, CHTF18, NFKBIE, MANF, ELOF1, ZC3H4, MED24, ARHGEF5, DRAP1, CACNB3, YPEL1,
STARD3, GCSH, PIK3CA, AP5B1, CSNK1A1L, TAF5L, SPTSSA, FOLH1, KLHL2, SIPA1, MLLT3, TEFM, IRF4, CA5A, RPRD2, PIM2, FAM50A, MRPL13, MRPL16, RHOF, TIGD5, HLA-A, SMG8, NMNAT1, SUB1,
RAC2, H2AC7, YTHDF2, KRTAP10-1, MRPL50, RNF103, TRAF3, MRPS28, CBFB, PRCC, SRM, CD276, SYNCRIP, KBTBD2, PCGF1, STN1, RNF168, TM7SF2, ERAS, HNRNPUL2, POU2AF1, C9orf78, TRMT61A, UQCC3, UBE2G2,
PHF12, KIFC2, RSAD1, ZNF322, POLE4, TFAP4, THAP12, USP38, DLD, BMF, CITED2, FERMT3, SEL1L, MTRF1L, CDC25A, RBM23, CSH2, AAAS, JAG2, TMEM214, IKBKB, ACE, CFDP1, CREBBP, DDX39A,
TBC1D10C, RANBP1, MCMBP, BRAT1, ATOSB, DPY19L2, METTL15, MEN1, SMARCD2, FKBP1A, TMEM238, GSDMD, STAMBP, TMEM270, MED19, C1QTNF4, PYM1, PARS2, CHTOP, NPB, ATP5PO, FBXO36, TPH2, MARCHF5, CHKA,
H3C4, SH3GL1, CMIP, LSM12, COX6C, MEAF6, AK2, HSD17B10, SHB, DPY19L1, KLF7, ST3GAL1, DOT1L, HAPSTR1, TYRO3, APOC3, GLRX5, EARS2, BOLA3, NDUFS1, MRPL12, FXYD3, DRG1, TAF1D, FTCD,
TRIP12, EPOP, ITPK1, MEF2C, CSKMT, LLPH, MED15, SDHB, TMEM242, PRDM1, LIMD2, CHID1, CPD, FAF2, ZNF696, POFUT2, MED25, TMEM276, IRS1, NDUFB6, KCNJ9, FAM135B, KATNB1, ZNF658, NFKBIA,
NPEPPS, NDUFB4, MTHFD1, HEXIM1, JMJD6, CYP4F11, FGD5, PTBP1, FEM1C, DIAPH1, NDUFA6, WDR73, EEF1D, ZNF593, INTS15, IMPDH2, SIVA1, VCPIP1, SLC25A1, RP9, EEFSEC, MTMR4, MUS81, PACS2, MED23,
VPS54, TOX4, RBBP7, MAPK15, CASC3, IPPK, MRPS30, CSPG4, MKRN1, STPG2, LAMTOR4, PLAC9, MIER3, SMAD7, MRPS6, CYB561, NASP, RCOR2, FOXN4, DIP2B, EMC1, ATP5MG, TCF3, SREK1, UQCRB,
PDS5A, HARS2, TMEM121, GLI4, OR7G2, KAT6B, TSPAN1
